# isopentenyl-diphosphate delta-isomerase activity

Organism: Saccharomyces cerevisiae S288C
Source: Gene Ontology annotations
Aspect: molecular function
Evidence codes: EXP inferred from experiment; IBA biological aspect of ancestor; IDA direct assay; IEA electronic annotation; RCA reviewed computational analysis

Catalysis of the reaction: isopentenyl diphosphate = dimethylallyl diphosphate.

Genes annotated directly (2):
- ERG20 (bifunctional (2E,6E)-farnesyl diphosphate synthase/dimethylallyltranstransferase): enables, IDA (part of ergosterol biosynthetic process; has input prenyl diphosphate(3-); has output geranyl diphosphate(3-)) PMID:7908830
- IDI1 (isopentenyl-diphosphate delta-isomerase IDI1): enables, EXP PMID:2223785; IDA PMID:2681212; EXP PMID:7908830; IEA; 5 more

Identifier: GO:0004452
Synonyms: isopentenyl-diphosphate D-isomerase activity
Parent terms: is a intramolecular oxidoreductase activity, transposing C=C bonds
